GO term: cellular response to oxidative stress
Species: Pseudomonas aeruginosa PAO1
Database: Gene Ontology annotations
Description: Any process that results in a change in state or activity of a cell (in terms of movement, secretion, enzyme production, gene expression, etc.) as a result of oxidative stress, a state often resulting from exposure to high levels of reactive oxygen species, e.g. superoxide anions, hydrogen peroxide (H2O2), and hydroxyl radicals.
Identifier: GO:0034599
Parent terms: is a response to oxidative stress; is a cellular response to chemical stress
Child terms with annotated genes: cellular response to reactive oxygen species (6)
Aspect: biological process
Evidence codes: IBA biological aspect of ancestor; IEA electronic annotation; IMP mutant phenotype

Genes annotated directly (7):
- recG (ATP-dependent DNA helicase RecG): involved in, IMP PMID:10913087
- msrA (peptide methionine sulfoxide reductase): involved in, IMP PMID:23687271; IBA
- PA2575 (hypothetical protein): involved in, IEA
- wrbA (NAD(P)H dehydrogenase): involved in, IMP PMID:25085734
- tpx (2-Cys peroxiredoxin): involved in, IBA; IEA
- PA2580 (hypothetical protein): involved in, IMP PMID:25085734; IBA
- PA2827 (methionine sulfoxide reductase B): involved in, IMP PMID:23687271

Genes annotated directly: involved in, IBA (8):
- bcp (bacterioferritin comigratory protein)
- cysD (sulfate adenylyltransferase subunit 2)
- grx (glutaredoxin)
- PA0838 (glutathione peroxidase)
- PA1204 (NAD(P)H-dependent FMN reductase)
- PA1287 (glutathione peroxidase)
- PA2826 (glutathione peroxidase)
- PA5148 (hypothetical protein)

Further genes annotated to more specific terms (5):
- PA0327 (hypothetical protein)
- sodA
- sodB (superoxide dismutase)
- trxB1 (thioredoxin reductase)
- trxB2 (thioredoxin reductase)
